GO term: positive regulation of protein autoubiquitination
Species: Mus musculus
Database: Gene Ontology annotations
Description: Any process that activates or increases the frequency, rate or extent of protein autoubiquitination.
Identifier: GO:1902499
Synonyms: positive regulation of protein auto-ubiquitination; positive regulation of protein auto-ubiquitinylation; positive regulation of protein autoubiquitinylation; positive regulation of protein self-ubiquitination; positive regulation of protein self-ubiquitinylation; up regulation of protein auto-ubiquitination
Parent terms: is a positive regulation of protein ubiquitination; is a regulation of protein autoubiquitination
Regulates: positively regulates protein autoubiquitination
Aspect: biological process
Evidence codes: IEA electronic annotation; ISO sequence orthology; ISS sequence or structural similarity

Genes annotated directly (3):
- Lrrk2 (leucine-rich repeat kinase 2): involved in, IEA; ISO
- Rbx1 (ring-box 1): involved in, IEA; ISO
- Mta1 (metastasis associated 1): involved in, ISS; ISO
